RPL24
Homo sapiens, miEAA, miRTarBase mature

microRNAs (62):
- hsa-miR-32-5p
- hsa-miR-92a-3p
- hsa-miR-186-3p
- hsa-miR-6508-5p
- hsa-miR-4468
- hsa-miR-3122
- hsa-miR-6790-3p
- hsa-miR-7977
- hsa-miR-1910-3p
- hsa-miR-25-3p
- hsa-miR-6513-5p
- hsa-miR-4325
- hsa-miR-3913-5p
- hsa-miR-433-3p
- hsa-miR-378a-5p
- hsa-miR-6808-5p
- hsa-miR-940
- hsa-miR-6813-3p
- hsa-miR-6499-5p
- hsa-miR-3614-5p
- hsa-miR-1224-3p
- hsa-miR-548c-3p
- hsa-miR-650
- hsa-miR-22-3p
- hsa-miR-7703
- hsa-miR-6893-5p
- hsa-miR-4768-3p
- hsa-miR-150-5p
- hsa-miR-4746-3p
- hsa-miR-1277-5p
- hsa-miR-383-3p
- hsa-miR-374a-5p
- hsa-miR-4727-5p
- hsa-miR-1234-3p
- hsa-miR-4769-3p
- hsa-miR-3178
- hsa-miR-4798-3p
- hsa-miR-367-3p
- hsa-miR-7107-5p
- hsa-miR-1976
- hsa-miR-6778-3p
- hsa-miR-92b-3p
- hsa-miR-6821-3p
- hsa-miR-374b-5p
- hsa-miR-887-5p
- hsa-miR-6840-3p
- hsa-miR-34b-3p
- hsa-miR-450a-1-3p
- hsa-miR-363-3p
- hsa-miR-4454
- hsa-miR-302a-5p
- hsa-miR-4668-5p
- hsa-miR-4743-5p
- hsa-miR-18a-3p
- hsa-miR-6500-3p
- hsa-miR-6817-5p
- hsa-miR-374a-3p
- hsa-miR-4756-3p
- hsa-miR-8067
- hsa-miR-6511a-5p
- hsa-miR-3612
- hsa-miR-4695-5p
